Organism: Drosophila melanogaster
Source: FlyBase phenotype annotations (phenotypic class, or the anatomical structure affected)

Genes whose perturbation gives this phenotype (7):
- Poxm (Pox meso): Poxm<R361> (ectopic) PMID:17942482
- hid (head involution defective): hid<A329> PMID:20463031
- org-1 (optomotor-blind-related-gene-1): org-1<OJ487> PMID:22318630; org-1<UAS.cSa> PMID:22318630
- Ilp6 (Insulin-like peptide 6): Ilp6<41> (third instar larval stage) PMID:26650355
- S (Star): S<IIN> PMID:20463031
- spi (spitz): spi<1> PMID:20463031
- slou (slouch): slou<286> PMID:10498687

Further genes annotated to more specific terms (2):
insc, numb

Phenotype: abdominal lateral adult muscle precursor cell
An adult muscle precursor cell that is located in a lateral cluster of adult muscle precursors in an anterior abdominal segment. This cluster begins life as a pair of cells associated with a posterior branch of the segmental nerve that innervates the segment border muscle (muscle 8) (Bate et al., 1991) and connected to abdominal adult muscle precursor cells in the same segment by filopodia (Figeac et al., 2010). The cluster remains associated with this nerve through most of development, but migrates to the epidermal histoblast nests where muscle formation is initiated during metamorphosis (Bate, 1993).
Identifier: FBbt:00003243
Synonyms: LAMP; LaP; lateral adult muscle precursor; lateral adult muscle precursor cluster abdominal; lateral adult precursor
Parent terms: is a abdominal adult muscle precursor cell; part of anterior abdominal segment
Child terms with annotated genes: abdominal 1 lateral adult muscle precursor cell (2); abdominal 2 lateral adult muscle precursor cell (2); abdominal 3 lateral adult muscle precursor cell (2); abdominal 4 lateral adult muscle precursor cell (2); abdominal 5 lateral adult muscle precursor cell (2); abdominal 6 lateral adult muscle precursor cell (2); abdominal 7 lateral adult muscle precursor cell (2)
